CELF3
Homo sapiens, Harmonizome dataset Pathway Commons Protein-Protein Interactions

CUGBP, Elav-like family member 3. Members of the CELF/BRUNOL protein family contain two N-terminal RNA recognition motif (RRM) domains, one C-terminal RRM domain, and a divergent segment of 160-230 aa between the second and third RRM domains. Members of this protein family regulate pre-mRNA alternative splicing and may also be involved in mRNA editing, and translation. Multiple alternatively spliced transcript variants encoding different isoforms have been identified in this gene. [provided by RefSeq, Feb 2010] (NCBI Entrez Gene Database, 11189)

Link: http://www.ncbi.nlm.nih.gov/gene/11189
Set type: interacting protein
Association: protein-protein associations from low-throughput or high-throughput protein-protein interaction data
Measurement: association by data aggregation

Genes (7):
- SOBP (sine oculis binding protein homolog)
- CDKN1A (cyclin dependent kinase inhibitor 1A)
- PCBP1 (poly(rC) binding protein 1)
- ANXA7 (annexin A7)
- TLE1 (TLE family member 1, transcriptional corepressor)
- RBFOX1 (RNA binding fox-1 homolog 1)
- ERG28 (ergosterol biosynthesis 28 homolog)
